virus maturation
Sus scrofa, Gene Ontology annotations

The refolding and structural rearrangements of virion parts to transition from the intermediate virion to the more mature virion. Maturation usually involves proteolysis events and changes in the folding of the virion proteins. Can occur inside the host cell or after release.

Identifier: GO:0019075
Synonyms: viral maturation
Parent terms: is a viral process; part of viral life cycle
Aspect: biological process
Evidence codes: IBA biological aspect of ancestor; IEA electronic annotation

Genes annotated directly (2):
- MVB12A (multivesicular body subunit 12A): involved in, IBA; IEA
- MVB12B (multivesicular body subunit 12B): involved in, IBA; IEA
